Organism: Homo sapiens
Source: Harmonizome dataset DisGeNET Gene-Disease Associations
Set type: disease
Association: gene-disease associations curated from genetic association studies
Measurement: genetic association by data aggregation from genome-wide association and other genetic association studies

Genes (1):
ABO

Gene set: Tetanus
A primary bacterial infectious disease that results_in prolonged contraction of skeletal muscle fibers, has_material_basis_in Clostridium tetani, which produces tetanospasmin, a neurotoxin, which is carried to the brain and spinal cord, where it binds irreversibly to receptors inhibiting neurotransmission. Damaged upper motor neurons cannot control reflex responses to afferent sensory stimuli. (Experimental Factor Ontology, EFO_0005593)
Link: https://www.disgenet.org/browser/0/1/0/C0039614
